cytoskeletal motor activity (GO:0003774)
Mus musculus, miEAA, GO Annotations indirect mature

microRNAs (60):
- mmu-miR-1195
- mmu-miR-15a-5p
- mmu-miR-181a-5p
- mmu-miR-185-5p
- mmu-miR-24-3p
- mmu-miR-290a-3p
- mmu-miR-291a-3p
- mmu-miR-291b-3p
- mmu-miR-292a-3p
- mmu-miR-294-3p
- mmu-miR-295-3p
- mmu-miR-297b-3p
- mmu-miR-297c-3p
- mmu-miR-298-5p
- mmu-miR-302a-3p
- mmu-miR-302b-3p
- mmu-miR-302d-3p
- mmu-miR-3072-3p
- mmu-miR-3084-3p
- mmu-miR-3089-5p
- mmu-miR-340-5p
- mmu-miR-3473a
- mmu-miR-34a-5p
- mmu-miR-34b-5p
- mmu-miR-34c-5p
- mmu-miR-3572-3p
- mmu-miR-425-5p
- mmu-miR-449a-5p
- mmu-miR-449b
- mmu-miR-449c-5p
- mmu-miR-466a-3p
- mmu-miR-466d-3p
- mmu-miR-466e-3p
- mmu-miR-466f-3p
- mmu-miR-466n-3p
- mmu-miR-466q
- mmu-miR-467a-5p
- mmu-miR-467b-3p
- mmu-miR-467b-5p
- mmu-miR-467c-3p
- mmu-miR-467c-5p
- mmu-miR-467d-3p
- mmu-miR-467d-5p
- mmu-miR-467e-3p
- mmu-miR-467f
- mmu-miR-467g
- mmu-miR-5107-5p
- mmu-miR-5135
- mmu-miR-568
- mmu-miR-665-3p
- mmu-miR-669c-3p
- mmu-miR-7013-3p
- mmu-miR-706
- mmu-miR-709
- mmu-miR-7217-5p
- mmu-miR-741-3p
- mmu-miR-758-3p
- mmu-miR-804
- mmu-miR-882
- mmu-miR-9-5p
